microRNA set: GO0043046 dna methylation involved in gamete generation
Species: Homo sapiens
Database: miEAA, miRWalk GO mature

microRNAs (17):
- hsa-miR-101-3p
- hsa-miR-10b-5p
- hsa-miR-124-3p
- hsa-miR-143-3p
- hsa-miR-148b-3p
- hsa-miR-18a-3p
- hsa-miR-192-5p
- hsa-miR-193b-3p
- hsa-miR-194-5p
- hsa-miR-29a-3p
- hsa-miR-29b-3p
- hsa-miR-29c-3p
- hsa-miR-30b-5p
- hsa-miR-335-5p
- hsa-miR-369-5p
- hsa-miR-373-3p
- hsa-miR-484
